Disease: juvenile-onset diabetes mellitus-central and peripheral neurodegeneration syndrome
Species: Homo sapiens
Database: GenCC gene-disease validity submissions
Identifier: MONDO:0014523

Genes (1):
- DNAJC3 (DnaJ heat shock protein family (Hsp40) member C3): moderate (autosomal recessive, Ambry Genetics); strong (autosomal recessive, Genomics England PanelApp); strong (autosomal recessive, Labcorp Genetics (formerly Invitae)) PMID:15793246 PMID:25466870; supportive (autosomal recessive, Orphanet) PMID:25466870; 1 more
